Disease: hypogonadotropic hypogonadism 15 with or without anosmia
Species: Xenopus laevis
Database: Alliance of Genome Resources disease annotations
Description: A hypogonadotropic hypogonadism that has material basis in mutation in the HS6ST1 gene on chromosome 2q14, sometimes in association with mutations in other genes.
Identifier: DOID:0090075
Synonyms: HH15
Parent terms: is a autosomal dominant disease; is a hypogonadotropic hypogonadism; is a Olfaction Disorders
Evidence codes: IEA electronic annotation

Associated genes (2):
- hs6st1.L (heparan sulfate 6-O-sulfotransferase 1 L homeolog): implicated via orthology, IEA based on HS6ST1 (Hsa)
- hs6st1.S (heparan sulfate 6-O-sulfotransferase 1 S homeolog): implicated via orthology, IEA based on HS6ST1 (Hsa)
